Organism: Homo sapiens
Source: miEAA, miRTarBase mature

microRNAs (8):
hsa-miR-16-5p, hsa-miR-15b-5p, hsa-miR-195-5p, hsa-miR-103a-3p, hsa-miR-26b-5p, hsa-miR-148b-3p, hsa-miR-15a-5p, hsa-miR-15b-3p

microRNA set: SIRT4
